GO term: maintenance of presynaptic active zone structure
Species: Sus scrofa
Database: Gene Ontology annotations
Description: A process which maintains the organization and the arrangement of proteins at the active zone to ensure the fusion and docking of vesicles and the release of neurotransmitters.
Identifier: GO:0048790
Synonyms: maintenance of pre-synaptic active zone structure
Parent terms: is a maintenance of synapse structure; is a presynaptic active zone organization
Aspect: biological process
Evidence codes: IBA biological aspect of ancestor; IEA electronic annotation; ISS sequence or structural similarity

Genes annotated directly (6):
- RAB3A (RAB3A, member RAS oncogene family): involved in, ISS
- BSN (bassoon presynaptic cytomatrix protein): involved in, IEA
- RIMS3 (regulating synaptic membrane exocytosis 3): involved in, IEA
- ERC1 (ELKS/RAB6-interacting/CAST family member 1): involved in, IBA
- ERC2 (ELKS/RAB6-interacting/CAST family member 2): involved in, IBA
- RIMS1 (regulating synaptic membrane exocytosis 1): involved in, IEA
